Set: MDAMB134VI
Species: Homo sapiens
Database: Harmonizome dataset CCLE Cell Line Gene Mutation Profiles
Description: disease: ductal carcinoma (mammary gland primary) (Cell Line Ontology, CLO_0007631)
Set type: cell line
Association: gene-cell line associations by mutation of gene in cell line
Measurement: gene mutation by hybrid capture sequencing

Genes (64):
- DLL1 (delta like canonical Notch ligand 1)
- GRIA3 (glutamate ionotropic receptor AMPA type subunit 3)
- ARFGEF1 (ARF guanine nucleotide exchange factor 1)
- DYRK1A (dual specificity tyrosine phosphorylation regulated kinase 1A)
- CYB5R4 (cytochrome b5 reductase 4)
- NR1H2 (nuclear receptor subfamily 1 group H member 2)
- MAP3K1 (mitogen-activated protein kinase kinase kinase 1)
- ETV1 (ETS variant transcription factor 1)
- PIK3C2G (phosphatidylinositol-4-phosphate 3-kinase catalytic subunit type 2 gamma)
- TP63 (tumor protein p63)
- AAK1 (AP2 associated kinase 1)
- PAX3 (paired box 3)
- FN1 (fibronectin 1)
- AIFM3 (AIF family member 3)
- HNF1A (HNF1 homeobox A)
- ADAM17 (ADAM metallopeptidase domain 17)
- MRE11 (MRE11 double strand break repair nuclease)
- RNASEL (ribonuclease L)
- MAP2K4 (mitogen-activated protein kinase kinase 4)
- DST (dystonin)
- KLK7 (kallikrein related peptidase 7)
- ARHGEF10 (Rho guanine nucleotide exchange factor 10)
- GUCY2C (guanylate cyclase 2C)
- ITIH6 (inter-alpha-trypsin inhibitor heavy chain family member 6)
- CLTCL1 (clathrin heavy chain like 1)
- ALPK2 (alpha kinase 2)
- WLS (Wnt ligand secretion mediator)
- AKAP12 (A-kinase anchoring protein 12)
- MAP3K14 (mitogen-activated protein kinase kinase kinase 14)
- AKAP9 (A-kinase anchoring protein 9)
- VEGFC (vascular endothelial growth factor C)
- DBF4 (DBF4-CDC7 kinase regulatory subunit)
- NEK3 (NIMA related kinase 3)
- CHD1 (chromodomain helicase DNA binding protein 1)
- CACNB2 (calcium voltage-gated channel auxiliary subunit beta 2)
- TTBK1 (tau tubulin kinase 1)
- CEP43 (centrosomal protein 43)
- FLI1 (Fli-1 proto-oncogene, ETS transcription factor)
- BTG1 (BTG anti-proliferation factor 1)
- RECQL4 (RecQ like helicase 4)
- ELF4 (E74 like ETS transcription factor 4)
- MSH3 (mutS homolog 3)
- PMS1 (PMS1 homolog 1, mismatch repair system component)
- ITGA10 (integrin subunit alpha 10)
- FLNA (filamin A)
- KAT6A (lysine acetyltransferase 6A)
- ARID1A (AT-rich interaction domain 1A)
- NPR1 (natriuretic peptide receptor 1)
- ILK (integrin linked kinase)
- LTBR (lymphotoxin beta receptor)
- EPHA5 (EPH receptor A5)
- MAML3 (mastermind like transcriptional coactivator 3)
- ADGRG4 (adhesion G protein-coupled receptor G4)
- NCAM1 (neural cell adhesion molecule 1)
- PRKD3 (protein kinase D3)
- BCR (BCR activator of RhoGEF and GTPase)
- AURKC (aurora kinase C)
- TRPS1 (transcriptional repressor GATA binding 1)
- PRKDC (protein kinase, DNA-activated, catalytic subunit)
- EPHA6 (EPH receptor A6)
- PRKAA2 (protein kinase AMP-activated catalytic subunit alpha 2)
- ACACA (acetyl-CoA carboxylase alpha)
- STK31 (serine/threonine kinase 31)
- ADAM28 (ADAM metallopeptidase domain 28)
